Gene set: GOBP_POSITIVE_REGULATION_OF_CELL_KILLING
Species: Mus musculus
Database: MSigDB 2026.2.Mm, GO biological process
Description: positive regulation of cell killing
Exact source: GO:0031343

Members (78):
Cyrib, Cd226, H60c, Lamp1, Klri1, Pomc, Bid, B2m, Itgam, Klrk1, Stat5a, Stat5b, Klrb1c, Pik3c3, Sh2d1b2, Azgp1, Klrd1, H2-M11, Cd160, H2-Q6, Klre1, Klri2, H60b, Lag3, Sh2d1a,
Gimap5, Nectin2, Ptprc, Il12b, Pnp, H2-T24, Raet1d, Slc22a13, Vav1, Crtam, H2-T3, H2-K1, Il12a, Raet1e, Mr1, Sh2d1b1, Il21, Rasgrp1, Hspa8, Pvr, H2-M2, Ap1g1, Stap1, H2-M1, H2-M9,
H2-Q10, Oga, Slamf6, Il23a, H2-M10.1, Tyrobp, H2-Q7, Prf1, Arg1, P2rx7, Ccr5, Fadd, Stx7, Cadm1, H2-T23, Sell, Spi1, Ccl2, H2-M3, Xcl1, Ulbp1, Gimap3, Cd1d1, Il18rap, Cd5l,
H2-D1, F2rl1, Tap2
